# DMRTC2

Organism: Homo sapiens
Source: Harmonizome dataset JASPAR Predicted Human Transcription Factor Targets 2025
Set type: transcription factor
Association: target gene-transcription factor associations predicted using known transcription factor binding site motifs
Measurement: association by computational motif search

DMRT-like family C2.  (NCBI Entrez Gene Database, 63946)

Genes (1794):
OR8I2, H4C15, CRLF2, GYPE, HLA-G, H3C7, GUCA1ANB-GUCA1A, OR2T5, BPY2B, BPY2, ZNF429, EPCIP, P2RY12, ASDURF, SLCO1B3, AKAP17A, FPGT-TNNI3K, RGS18, ZFP64, RGS21, SLC39A13-AS1, NAALAD2, ZNF479, MUC13, GALNT15,
CLDN10, HIVEP2, MYRFL, DLC1, IL36RN, PLCL2, OR5H6, ANKS4B, OR1B1, PLPPR2, PNKD, MRPL47, ABCB1, TMPRSS15, EFCAB13, MAP2K5-DT, MMP1, OR2M3, ANKRD30B, DGKB, FAR1, LRRC39, PCDHA7, TRAPPC3L, CDH19,
SLC45A2, UBAP1L, OR52L1, FAM47B, MMP7, LIPH, OR6C1, AMY1B, SELENOP, KCNU1, CCDC66, APBB1IP, ISG20, TRAT1, AP1AR, GCG, KRT12, ADH1C, TBC1D19, ZNF397, RPS6KA6, DYNC1I2, TMPRSS11A, DYRK1A, OR2B6,
DEFB109B, OR10Z1, NDUFB5, SLC25A21, ROS1, LILRB1, OTUB2, FXR1, TRIM49D2, SLAMF7, C1QTNF7, OR2L3, OR4A16, GABRA2, KRTAP19-1, KCTD18, KRTAP6-2, FAM236C, OPN1MW3, CD1E, ANKFN1, BUB1B-PAK6, OR4L1, NSRP1, OR11H7,
TMPRSS4, RMDN2, ANGPTL3, DEFB132, LURAP1L, OR2L5, TRMU, ZNF543, F9, USP25, OR1J2, BMPR1A, TLR1, TLR6, DDX3Y, FAM153A, ERBIN, OR2J3, DNAJC10, CAPNS2, OR4M2B, SGCG, LACTB, AMTN, GPHRA,
OOSP4A, ZBTB10, OR5AR1, MFSD11, SUMO4, C1QBP, SPTA1, TEX47, PCBP2, DDI2, ABCB5, ARB2A, DSPP, DRD3, ZNF451, OR4F15, OR14K1, CDK8, GYS2, OR51A7, OR6C76, OR2T27, OLIG1, OR4D11, RNF7,
OR4A15, OR2J1, LRIT3, LCE2C, GAGE12B, PLSCR2, LIPF, OR8K5, MORC1, KCNJ1, CRIPTO3, CLDN24, ZNF606-AS1, RPL21, IFRD1, OR6P1, KDM4F, BPIFC, OR4A5, GSTO1, IFNA7, GYPB, OR10AG1, KRTAP19-4, LAMTOR3,
COL19A1, UBR1, CPLX4, SCPPPQ1, OR5AC2, HLA-A, CLEC12A, SLC19A1, ACOD1, ROCK2, CPO, OR1L6, AGXT, RPS20, DLAT, KRTAP20-3, PRPS1L1, ABHD2, OR51A2, SHOC2, SLC9A9, MPP2, CHIC1, IFNE, SLC26A3,
SFXN1, OSBPL1A, SP9, FMO4, IAPP, MMP8, LRRD1, GLYAT, PCDHGA9, ABCA6, PEX39, IL33, OR4F17, LPL, BCL11B, OR4Q3, LIPI, PTPRC, OR10H4, PCDHB7, ARHGAP31, OR6C6, BMX, CALCRL, NOX1,
DOK6, SPX, OR10A7, ZMYND11, CNKSR2, GYG2, MARCHF7, OR8U1, ACLY, HESX1, CD68, HEPH, SLC38A6, CDADC1, PIF1, DAPL1, REG1A, IL17F, MAPK6, ZNF354C, EMCN, COX4I1, RXFP2, GOLGA8B, LETMD1,
ARMS2, PPM1D, CLEC1B, SPINK7, LDLRAD2, PCDHA2, NXF3, LYPLAL1, UBA6, TRIM77, OR6C3, DMAC1, OR4C46, VXN, NXPE4, RNASE7, RPE65, TRPC1, OR52B4, OR12D1, LCE2D, IRF1, SMCO3, OR2W1, RASSF9,
TAS2R19, AIG1, ZNF658, ZNF33A, PRR23D2, SPATA22, IGFL4, HSD3B2, OR5K2, PPARGC1B, KERA, ZNF85, RBAK-RBAKDN, IGIP, B9D1, MAPK7, IFNA1, PPP1R2B, NBPF19, OR51F1, TAS2R39, NXF2B, SOSTDC1, RNLS, SPRR2A,
SCAND1, CRX, METTL21C, STX7, OR4C13, ANXA13, NCKAP5, PCDHGB6, HTR2A, CD207, YAE1, PCDHA9, OR4D2, SPATA31A1, TPD52L1, DHX30, TPRX1, MIX23, IHO1, ARHGEF9, TRDN, IRAG2, RAP1A, DHRS11, A4GNT,
ZNF682, TRHDE, LRRN3, UHMK1, OPRPN, PCMTD2, ZNF655, PHOSPHO2, KLHL23, CFAP210, OR14C36, PAPPA2, MRRF, ITGA10, OR8J2, TRIM48, XCL1, SELENOI, COL28A1, VIM, AHSP, ASB17, AP1M1, KLHL4, TGIF1,
CRB1, ZFAND2B, MACC1, TRAK2, SEC14L6, OR1J4, SPRY1, ITFG1, ZBTB26, TRIM26, FZD6, PI3, KNL1, LYZL1, DUT-AS1, SLC25A46, ICOS, MPG, ATF6, MMP12, SLC34A2, COG6, RNF148, NECAP1, LRRC9,
OR9H1, CLEC2D, CALCB, CA5B, ATP13A5, CMC4, FAM24A, GNB5, ZNF620, ZNF619, OR11H6, RTF2, SMTN, SPMIP2, IFNA8, PITRM1, GPR42, DMRTB1, IL31RA, OR52H1, COX5A, LINC02762, ALDH1L1, RGS1, GLIPR1L1,
GIMD1, ZNF892, SLC38A1, ERCC6L2, VCX3B, GARS1, USP30, TAFA2, PRAMEF33, ADH1A, EMB, SPDYE13, PCSK5, NPHP1, CP, SUOX, FAM177B, IFIT3, MTERF1, VN1R1, BCHE, ATP7A, PGK1, JCAD, MEP1A,
RPS27A, OR2B2, DNASE2B, OR5T2, CALHM5, CPB2, NBPF6, KRTAP2-2, ANO3, DDX56, SPANXA2, ANK2, PLPPR4, RFWD3, HCCS, CCR2, SLC9B2, PCDHGA6, NXPE1, OR10A3, C1D, OR5D18, OR5H1, NRBP1, SPAG16,
SLC52A1, VIT, FAM135A, ASB14, LY6G6F, SMARCA2, STOML3, NUTM2G, OR6A2, CCDC91, ZFP1, KIF4B, OR4D1, MBD3L2, CEMIP2, MRPL37, CWF19L2, PDE6C, KCTD3, TCEAL2, OR56A1, AWAT1, FAM47C, ATP12A, NAALADL2,
TMEM67, CCDC70, CHURC1-FNTB, ZNF701, WBP11, PPDPFL, OR4C6, TMLHE, GOLGA1, BZW1, USP20, DUSP22, KLF9, DEFB134, RAB3C, AMY1A, SCEL, MEF2C, BTN3A3, FCRL5, OR10X1, PCDHB15, PSMA7, OR52N1, CXCL10,
TEDDM1, SDC2, TARS2, OR5AL1, SERTM2, API5, HOXA10, HOXA10-HOXA9, ZNF66, LMNTD1, NUBP2, PPP1R21, OR5M1, FGFBP2, PMEPA1, RHAG, SEC23B, ST18, CHAF1A, FANCD2, CRISP1, PLAAT3, TRMT5, OR5A1, CTSS,
LRRC52, TTR, ACKR4, OR5L2, OR8K3, INSL5, DNAJC21, UGT2B28, GLYATL3, OR52E2, IL5, OR4D10, ZNF81, ZYG11A, OR2AJ1, CSTL1, OR1C1, ADAMTS19, IL22RA2, B3GALT2, NPIPB11, DNAAF4, APPL1, TRIM64C, ACRV1,
PCK1, GUCY2D, PPIAL4E, CR2, OR7E24, BECN1, PCDH18, ZFAND6, NBEAL1, AKR1B10, ALG13, KYNU, FGA, MSI2, ODAD4, CA1, BCL2A1, CITED1, TRIM31, SLC15A2, TFAM, RAP1B, ESR2, CSRP3, TCTN2,
HNRNPCL4, OR9K2, SERPINA9, LHFPL2, DHFR2, PLEKHF2, MAP1B, OR2T12, RAB9B, VDAC2, BCAP29, DEFB131B, MNS1, RNASE9, OR2A2, RASSF3, OR2K2, GRAP2, OLAH, SYTL5, MKRN2OS, GPR151, ANTXR2, TRO, UGT2A2,
VCY1B, DCK, ZNF765, GALNTL6, SPANXN4, CSN1S1, OR1J1, EPC2, H2AB2, DDX18, IFNA5, CALHM4, CDC73, AKR1C2, LY96, SRGN, CPAMD8, MTRF1, TAS2R46, SLTM, SPANXN1, CYP4Z1, CEP78, IFNA14, STS,
LRTM3, DCN, NRGN, PTCHD4, SMC4, RBM33-DT, MNAT1, DSC3, SLC5A12, RHCE, MS4A2, MAGED4, PCDHA13, PAMR1, BMP2, TMEM156, MIER3, SHOX, FOXG1, SPINK8, NGLY1, TMA16, NME2, TAFA1, GP2,
MGP, CST8, FGL2, TUSC3, FGB, STPG2, RAB43, CSDE1, XAGE1A, GPR171, CASP8, TFAP2B, BOD1L1, AGTR1, IFIT1, GNPDA1, ACSM6, WDR76, MFAP1, MCCC2, OR51T1, DEFB112, TOX4, HSPA5, MRPS35,
ASB15, RAD50, FDCSP, CCL23, SEC61A1, ADGRF4, XRCC5, NPIPB12, OPALIN, DIO2, PDE1A, DEFB127, TANK, KCTD16, SEC11C, CABS1, ST8SIA1, SERPINI2, AIMP1, CTNNB1, DDX60L, PFKM, MIURF, DNAJC5G, TRIM6-TRIM34,
CLCA4, PROCR, ARL17B, P2RY13, ST7L, HSPA2, ZNF83, TMEM45B, EHF, TREML1, PIK3CG, MLPH, OR13D1, SNX24, MOCOS, ZFPM2, SCN10A, OR8H2, OR5AP2, ZNF518A, ING4, MTLN, GPHB5, PCDHA1, ACCSL,
THOC3, OR5AS1, GASK1B, COX7C, LARP7, ARHGEF39, ZNF611, SPECC1L, KRTAP19-3, SULT1B1, AGMO, PGAP1, TBC1D23, PYDC5, PTAR1, RAB6C, NECTIN3, RPA3, SYT9, TTPAL, PANX3, ITIH4, SLC2A2, PLA2G5, IARS2,
ZNF217, ZNF391, NLRP9, OTOR, ECT2, IFI16, PRAMEF9, NMUR2, SPEF2, DMRT1, GREM1, ASB11, NR5A2, IFNA16, OR13G1, GDF5, ANKAR, KCNJ15, PRC1, HCLS1, HTR3E, OR8H1, AKR1C8, CCDC47, ECRG4,
ANKRD53, CD300LD, AGAP2, RHNO1, KRTAP4-3, GZMK, CTSV, ADNP2, TNFSF18, TMEM128, BCL6, CSNK1G3, OR7A17, EXOSC8, DKK4, NIPA1, NCF2, SLC39A10, RAB11A, KCNE2, RFPL4AL1, RFPL4A, PCDHB4, FDXACB1, TMEM225,
ZCRB1, ARHGEF10, SGCZ, NIBAN3, CCNQ, PZP, ADGRF1, TMEM17, SPATA31A7, SPATA31A5, SPATA31A6, ABHD12B, ZNF138, LIPM, TOPORS, GLB1L3, COMMD8, VAPB, TNK1, ADGRG4, HSD17B10, S100B, PRMT6, ATAD2, CETN1,
BAG3, ATP2A2, HYAL4, SPATA31G1, PPRC1, FETUB, RAB9A, SLC6A14, UBASH3A, CCDC180, MAGED1, SARS2, RNF144B, CLPS, SPANXD, TMC5, DYNC2LI1, EIF5AL1, TBC1D3K, TBC1D3E, SLC14A2, PGCKA1, PLPPR5, LSM11, CHRNB1,
LAIR2, POLH, CYTH4, IFI44, IFNA6, IFNA13, BMP10, GALNT3, ARMCX5-GPRASP2, SLC22A5, TMEM260, BRCC3, PCSK2, SRFBP1, DDX20, YWHAQ, PCDHA8, C1QTNF9B, ZNF595, FOXD4L4, OR6C74, N4BP1, INCENP, GLRX2, RFLNB,
CHMP7, CRISP3, GTF2H1, ZNF462, CD28, OR4C5, CCDC54, EXOC6B, ZNF491, SPATA9, MAGEH1, NREP, VCAN, ACSL1, RNF146, SCYGR2, FCAR, SELENBP1, DPP9, TSSK2, HYOU1, PDXDC1, RPL37, MCCD1, ZNF107,
TNFSF13B, AK4, CYTIP, F12, MRPL40, TUBG2, SPDYE3, ZNF98, TMC1, C8B, MOV10L1, MRAS, PRAC2, RWDD1, ASB9, OR1S2, CD101, FTSJ1, TARP, OR8H3, SMIM20, CLEC12B, CD96, KRTAP10-8, AKR1A1,
OR5K1, PLEKHH2, MROH2B, CMTM8, YTHDC2, LRRC66, TUNAR, ZNF155, ADIPOR2, OR10G9, MROH9, SLC25A53, VAMP4, CPHXL, OR2AG1, H2BN1, CEP128, DMD, NEK10, CCN5, ASCL4, NENF, M6PR, CAVIN4, COL10A1,
XRCC4, RHOXF2, BIRC2, RAB2A, SPADH, BCO1, MGA, JHY, MBTPS2, OR1A2, ZNF624, RORA, CDC42SE2, SEPTIN14, IDO2, RAB33B, IL12B, ZPLD1, PAPPA, EIF3F, CDC42EP3, SLF1, DEUP1, TFEC, PCDHA4,
VWF, HMSD, FBF1, MSMO1, MOG, CYBRD1, COPS5, SLC16A12, RNF141, CYSLTR1, SLC25A2, EVI2A, ADAM20, H2AL3, GLB1L2, TUBGCP5, EPHX2, WBP1L, TANGO6, CD163, FLYWCH1, NKAP, KLHL15, NDUFA5, GPR34,
USP15, MAPKAPK5, GPR88, NPL, TTC36, SLC25A12, METAP1D, FGF12, STX11, SRGAP1, GTF2E2, ZNF331, G6PC2, EBLN1, RHBDD1, UPRT, CXCL11, RIPPLY2, SLC10A5, CXCL9, VWC2L, ZC2HC1A, UTS2, ANKRD22, GKAP1,
CCR8, TAFA4, IL1RAP, UBE3C, DDR2, TRIM44, ACKR1, OR8K1, OR5D16, PSMD6, SERPINB8, MGAM, DEFB125, CLCA1, PRDX1, TMEM109, SCYGR10, IVD, DEFB128, GNE, OR10H5, TRIM2, FAM174A, FAM13B, FSD2,
CTAGE8, SMARCAL1, GTF2H2C, SMPX, AAK1, TMEM106A, ACSBG2, DOP1A, SOD3, ZNF727, LRRC37A3, DEFB129, MYO6, RRAD, MAPRE2, SLFN14, ITFG2, GNRH1, DHX40, CNBD1, C8A, YIPF7, OR2C3, NEK4, URAD,
FOXR2, CARD18, ANXA9, MSR1, VWA3A, SERPINB13, PLGLB2, NHLH2, FAM228A, NOTO, SP8, INO80B, MOV10, CFH, ARTN, MLLT10, STK31, CSRP1, HLA-DOB, OR9Q2, DYNAP, SPC25, ETDC, GPAM, POLR2K,
CD86, FAM107B, MPL, CFAP161, F8, CFAP126, MYOZ2, NOX4, ZFP69, THEMIS, CR1, AK5, KRTAP22-1, H3-5, LCE2B, ENTHD1, OR5K4, LGALS3, TSSK3, OR1I1, OR2L13, TEC, SLCO1B1, REG1B, TTC23L,
OR1N2, SMOX, SYAP1, SCML4, MS4A3, LALBA, GDAP1, PLPP6, PRPS2, CFAP221, RBM15, TM4SF4, PPIAL4A, TRPV6, OR13C3, CCDC186, PNRC2, TNFAIP6, GBP7, NLRP5, SMARCAD1, UMODL1, EQTN, SLC22A9, EDN1,
KLRF1, HDAC8, PCDHB10, CCNG1, JCHAIN, DCX, HEY2, DCLRE1A, NHLRC2, FBXL15, PAX4, ADGRL3, ANKRD13A, TAS2R10, LCN15, RBM18, CCDC81, SLC44A5, CDK10, DUXB, SLITRK1, XPR1, XG, ZFP42, OR10H3,
DNAJB4, PARP9, MEI4, GSTA5, TRIM68, PPP2R1A, LYVE1, GPR107, PCDHA10, ZNF492, ZNF317, ANP32D, DTHD1, CPAP, IL18RAP, PIMREG, APEX1, APLP2, OR1L1, PMCH, CCDC175, ZNF484, POLR1E, ZNF614, KRTAP5-7,
WDR12, OR12D2, WDR75, MAP4K4, BPIFA2, KY, CNRIP1, PYDC2, APBA2, EID2, MAGED2, OR2T33, OR52N4, TBC1D3G, KLF7, OR5D3, NLRP2B, CLVS1, CEP15, IFNB1, MYH16, ALMS1, PIGT, PTPN4, DDX52,
NANOS3, FSD1L, STAMBPL1, USH2A, TRPS1, CYSLTR2, NVL, OR3A2, CYP2C9, SAMSN1, OOSP1, SPIN4, CEP152, TNPO1, TREM1, DGKQ, IDUA, SLC25A15, MRPS34, COX10, SMIM18, EHHADH, OR5D14, MRLN, H2BC5,
CYRIB, CHST13, CNGA2, SMC5, IL2RA, ATP1B4, NOX3, BCKDHB, EPGN, FSHB, ZNF280A, MITF, RPS6KC1, NBPF15, BOD1L2, BDH1, BFAR, TBATA, HMGCLL1, TBK1, TMPRSS11F, NEUROD6, ERVK3-1, DEFB114, PRMT1,
CEP85, FKBP1C, AFF1, KLHL41, MCUB, SERPINB6, SERPINB7, PKD1L2, PPP4R3C, GPRC6A, SNCA, KIAA1549L, TCF7L2, LEP, COPS2, ATF7IP, THAP6, MRPS10, IGSF11, RRP15, TEX55, SAP18, SPRY2, TNIP3, OR10A4,
DEFB126, EXOSC1, ZDHHC16, TRUB1, CREB3L2, PCDHGA10, TMEM39A, POGLUT1, MYH10, FYB1, NBPF4, APELA, AS3MT, OR1E2, KRTAP7-1, PATE2, PCDHB3, SLC16A4, CASP12, LIPN, MEIOB, PSEN2, OPN3, HUWE1, PM20D1,
LANCL1, PLAC8L1, ATF7IP2, SPDYA, CRYGS, SLC8A1, ANKRD1, LRRC3, PPP1R9A, CPA4, AADAC, ZNF747, ADAM7, FCSK, GPR22, ZNF577, CSF1, SLC22A10, IL18, ADAMTS14, PBX1, FER, AQP8, ARMCX3, PCDHA12,
EYA4, ZNG1F, ASB4, PM20D2, FPR3, SH3D19, CENPVL1, FNDC7, TAAR8, POGLUT3, LIPK, PFDN4, KRTAP12-3, PRPF38A, FOXC2, ST6GALNAC5, PRL, SOX17, RYBP, TMPRSS11E, POTEB, OR5H2, NLRC4, TMSB15C, RAPGEF4,
PRSS37, OR5L1, GRXCR1, TNNC1, OR10W1, PLET1, OOSP4B, OR13C8, ANKRD26, ITIH2, WNT16, ETS1, ABCA13, TRIM49B, TRIM49C, SPANXB1, CD9, ADAM22, OCM2, KDM4A, OR2AK2, SPACA5B, MAGEC3, GPR87, MTFP1,
KRTAP19-6, NUBPL, PPP6R2, PPP3R1, PCDHGC4, DEFB108B, HBS1L, MDN1, GLYATL1B, LCE1A, SLC9C1, FAM217A, ADH1B, NEU3, KIFC1, LMO3, DTD2, CXCR5, OR51I2, DPY19L4, KLC3, ARMCX1, TMED7-TICAM2, CFAP91, H2BW1,
UGT2B11, PLEKHS1, FRA10AC1, PF4V1, LCOR, TRMT9B, SH3BP5, OR6F1, ATOSA, OR4C12, PLAAT4, KRTAP20-1, TMEM263, SNAPC3, ZRANB1, DMTF1, SPRR2E, WFDC10A, PTPN13, MRNIP, SNUPN, TIMD4, RSL24D1, GKN1, ANGPTL1,
RBM41, FOLR2, KDM3A, RASL10B, OTOGL, KLB, MT1HL1, ERVFRD-1, CAPN7, MMAB, TMEM244, BDH2, OR6S1, HIF1AN, SPATA31F3, TBC1D22B, OLR1, OR52D1, TIMM10B, ARFIP2, TDO2, ERMN, PALLD, SACK1D, CMTR2,
MAP4K2, PTPRB, TMEM191B, SLC35F1, TDRD15, COLEC11, SPINT4, SMIM10, JPT1, MYL1, IL20RB, CLRN3, MSH5, LINC02893, ABCA10, CAPN12, SPACA4, CPA5, KLRF2, ABRAXAS1, OR4K1, DEFB105B, MAB21L2, TCL1A, RBMS2,
AQP9, PCDHA11, UNC13C, OR51A4, ZSWIM5, PPP4R4, OR8B4, ZFYVE27, NCOA7, TFB1M, EHBP1, AMY1C, OR8G1, ARMC2, F2RL2, MAGEB1, OR51F2, KRTAP4-2, ITGA3, HNRNPC, TLR3, TRPC6, CMC2, OR6M1, PDYN,
OMD, ATP1A4, WFS1, SLC17A1, RPTN, SIKE1, NOL6, ARHGAP11B, ZSCAN4, NTNG2, UNC119B, MSTN, IZUMO3, CHRM2, NGDN, EIF4EBP2, OR2I1, PHACTR4, FCRLA, GJE1, APOBR, HNRNPUL1, NDST4, EFCAB5, OR2B3,
NAT8, ZNF430, SLC28A1, GABRA1, MGST1, NUFIP1, GPALPP1, FZD1, OR14J1, YEATS4, RNASEL, STK17B, HIGD1C, ALDH8A1, FABP9, H2AB1, GDF3, DMXL1, OR2T2, AGR2, CFAP299, C1QTNF1, RIBC1, AKR1E2, SNX2,
SUN5, GIMAP5, AMELX, LRP12, INPP1, PNRC1, TREML4, OGT, TPH1, KRTAP19-5, HILPDA, S100A12, IRAK4, CNIH4, KRTAP13-3, IRF2, TGFBR1, ABCG1, SPNS3, PCDHGA5, OR14L1, EPS8, LAIR1, GPR45, PURA,
OR4F6, RELL1, VN1R5, KRTAP9-9, GRXCR2, ARL14EPL, KRTAP19-7, EXOSC7, B4GALT3, SMLR1, SHQ1, TMEM71, MYH4, CTSC, MYOF, TMEM123, TRPA1, SLC35F3, WDR64, LRRC4C, PPP1R12B, SGIP1, RASSF8, NAMPT, SAMD7,
PRIM2, YIPF5, RBL1, OR2M7, CSNK2A3, PPBP, BAALC, MC4R, MICU3, AP4S1, AMPD1, TMED10, OR1L8, MRGPRX2, OR7A5, OR7C1, CCT3, CCDC141, SLC37A3, RAB19, L3MBTL3, KLHL38, ASCL3, OR10J4, DHX9,
UGT2B15, SCLT1, A2M, STAC3, RAG2, ZNF800, CYP1B1, PCED1B, TMEM232, ALG9, CFAP58, FMO1, COL3A1, ALDH3B2, KLRD1, CD200R1L, TBL1XR1, KRTAP1-5, HEPN1, PELI2, TRRAP, LOC100996750, TOM1L1, USP50, SMIM42,
RETREG2, FABP12, KCTD20, ZNF143, PTX3, OR6C70, FEZF1, NT5C3A, PFKFB2, OXT, TAGAP, VRTN, ABCD4, UGT2B10, ZIM3, MXD1, POU2AF2, GNG8, NUDT4, OSBPL10, FGGY, TNIP1, ATP23, KRTAP22-2, H2AC11,
TRIP11, SANBR, CAPN13, ZSCAN16, SMIM30, GPR183, COL4A6, ZNF679, ZNF608, SPIN2A, GJA10, H2BC4, KRT40, GOSR2, FGF23, TSHB, SSBP1, LYZ, KRTAP6-3, GLRA2, EBF3, STRIT1, ZNRF1, CER1, FAM114A1,
GNAI1, KRTAP4-1, UAP1, RGSL1, SPATA16, NYAP2, RNFT1, PLCB1, CCDC14, SRY, ACTR3, DSG1, REDIC1, SSU72L6, E2F4, TAB3, ADAM17, OR2A5, HMGCR, LZTS1, OR13C4, SLC2A12, FOXB1, BPIFB2, ALOX5AP,
CSGALNACT2, PRSS58, ADGRL4, TSPAN19, LRRIQ1, CALHM6, BSN, FAM234A, RANBP3L, MINAR2, HSD3B1, BTNL2, PABPC5, ZNF211, OR8U3, OR10J5, OR2A12, HINFP, PCDHB12, HEMK2, ZDHHC13, MAGOHB, OR52B2, PRAMEF5, PRAMEF26,
NBPF12, ISY1-RAB43, XCR1, SERPINA3, KRTAP9-8, RCSD1, IL3RA, LCA5, ANKS6, DUSP6, FBXO25, POLR3D, OR2T6, INPP4B, TMPRSS11B, SOAT2, TMEM106B, CRYAB, NATD1

Link: https://ncbi.nlm.nih.gov/gene/63946
